Organism: Homo sapiens
Source: Enrichr library Rummagene signatures
Set type: gene sets mined from supplementary tables of open-access papers
Resource: https://rummagene.com/

Labelled up (28):
TPTEP2-CSNK1E, MAPK14, CDK12, PRKD1, SGK1, MAPK10, CDK2, GSK3B, RPS6KB2, RPS6KA3, CSNK1D, BCKDK, PRKACB, CSNK1E, CDK1, CSNK2A3, AKT1, CHEK2, MAPK1, CSNK2A1, MAPK8, EEF2K, CSNK1A1, MAP2K1, PRKDC,
MAPK9, MTOR, CSNK2A2

Gene set: PMC7674017-mmc2.xlsx-KEA2-3 Hour Up
Study: PMC7674017
